Thioridazine hydrochloride
Homo sapiens, DSigDB

Evidence: PubChem bioassay activity

Targets (39):
- ADRB2 (adrenoceptor beta 2)
- APAF1 (apoptotic peptidase activating factor 1)
- ARNT (aryl hydrocarbon receptor nuclear translocator)
- ATXN2 (ataxin 2): Potency 31.6228 uM
- BAZ2B (bromodomain adjacent to zinc finger domain 2B): Potency 31.6228 uM
- CASP1 (caspase 1)
- CHRM1 (cholinergic receptor muscarinic 1)
- CHRM4 (cholinergic receptor muscarinic 4)
- CHRM5 (cholinergic receptor muscarinic 5)
- CYP19A1 (cytochrome P450 family 19 subfamily A member 1): Potency 27.195 uM
- DRD1 (dopamine receptor D1)
- DRD2 (dopamine receptor D2)
- DRD3 (dopamine receptor D3)
- EHMT2 (euchromatic histone lysine methyltransferase 2): Potency 25.1189 uM; Potency 39.8107 uM
- GFER (growth factor, augmenter of liver regeneration)
- IDH1 (isocitrate dehydrogenase (NADP(+)) 1): Potency 18.3564 uM
- KCNH2 (potassium voltage-gated channel subfamily H member 2): Potency 1.5849 uM
- KCNQ1 (potassium voltage-gated channel subfamily Q member 1)
- MAP4K2 (mitogen-activated protein kinase kinase kinase kinase 2)
- MCHR1 (melanin concentrating hormone receptor 1)
- MDM2 (MDM2 proto-oncogene)
- MDM4 (MDM4 regulator of p53)
- MLLT3 (MLLT3 super elongation complex subunit): AC50_uM 6.31 uM
- MMP14 (matrix metallopeptidase 14)
- MPHOSPH8 (M-phase phosphoprotein 8): Potency 11.2202 uM
- NCOA2 (nuclear receptor coactivator 2)
- NLRP1 (NLR family pyrin domain containing 1)
- NLRP3 (NLR family pyrin domain containing 3)
- NPBWR1 (neuropeptides B and W receptor 1)
- NPSR1 (neuropeptide S receptor 1): Potency 12.5893 uM
- OXTR (oxytocin receptor)
- PPARG (peroxisome proliferator activated receptor gamma)
- PREPL (prolyl endopeptidase like)
- PTBP1 (polypyrimidine tract binding protein 1)
- RAD52 (RAD52 DNA repair protein): AC50_uM 13.66 uM
- TACC3 (transforming acidic coiled-coil containing protein 3)
- TDP1 (tyrosyl-DNA phosphodiesterase 1): Potency 14.581 uM; Potency 16.3601 uM
- TP53 (tumor protein p53): Potency 12.5893 uM
- UBE2N (ubiquitin conjugating enzyme E2 N)
